Organism: Candida tropicalis MYA-3404
Source: Gene Ontology annotations
Aspect: molecular function
Evidence codes: IEA electronic annotation

Genes annotated directly (1):
- KAR3 (Kar3p): enables, IEA

GO term: minus-end-directed microtubule motor activity
A motor activity that generates movement along a microtubule toward the minus end, driven by ATP hydrolysis.
Identifier: GO:0008569
Synonyms: ATP-dependent microtubule motor activity, minus-end-directed; ATP-dependent minus-end-directed microtubule motor activity; microtubule motor activity, minus-end-directed; minus-end-directed ATP-dependent microtubule motor activity
Parent terms: is a microtubule motor activity
